Organism: Homo sapiens
Source: Harmonizome dataset GO Cellular Component Annotations 2025
Set type: cellular component
Association: gene-cellular component associations from curated gene annotations
Measurement: association by literature curation

Genes (2):
- SUPT5H (SPT5 homolog, DSIF elongation factor subunit)
- SUPT4H1 (SPT4 homolog, DSIF elongation factor subunit)

Gene list: DSIF complex
A heterodimeric protein complex formed of Spt4 and Spt5 proteins which is expressed in eukaryotes from yeast to man. DSIF is an inhibitory elongation factor that promotes RNA polymerase II transcriptional pausing, but can also stimulate transcriptional elongation under certain conditions, and may play a role in RNA processing via its physical association with mRNA capping enzymes. (Gene Ontology, GO_0032044)
Link: http://amigo.geneontology.org/amigo/term/GO:0032044
